Organism: Mus musculus
Source: miEAA, GO Annotations indirect mature

microRNAs (1):
mmu-miR-15a-5p

microRNA set: stomach development (GO:0062094)
